GO term: acyl-CoA dehydrogenase activity
Species: Candidozyma auris
Database: Gene Ontology annotations
Description: Catalysis of the reaction: a 2,3-saturated acyl-CoA + H+ oxidized [electron-transfer flavoprotein] = a (2E)-enoyl-CoA + reduced [electron-transfer flavoprotein].
Identifier: GO:0003995
Synonyms: acyl CoA dehydrogenase activity; acyl coenzyme A dehydrogenase activity; acyl-CoA reductase activity
Parent terms: is a oxidoreductase activity, acting on the CH-CH group of donors, with a flavin as acceptor
Aspect: molecular function
Evidence codes: IEA electronic annotation

Genes annotated directly: enables, IEA (4):
- CJI97_002401
- CJI97_003701
- CJI97_004796
- CJI97_002402
